Attention Deficit and Disruptive Behavior Disorders
Homo sapiens, Rat Genome Database disease ontology annotations

Includes two similar disorders: oppositional defiant disorder and CONDUCT DISORDERS. Symptoms occurring in children with these disorders include: defiance of authority figures, angry outbursts, and other antisocial behaviors.

Identifier: DOID:9009161
Synonyms: Disruptive Behavior Disorder
Parent terms: is a specific developmental disorder; is a Neurodevelopmental Disorders
Child terms with annotated genes: attention deficit hyperactivity disorder (325); conduct disorder (6); Epilepsy, X-linked, with or without impaired intellectual development and dysmorphic features (3)
Further genes annotated only to more specific terms: 322
Evidence codes: EXP inferred from experiment; IAGP association of genotype and phenotype

Genes annotated directly (8):
- TNRC6B (trinucleotide repeat containing adaptor 6B): IAGP from ClinVar PMID:25741868
- SHANK3 (SH3 and multiple ankyrin repeat domains 3): IAGP from ClinVar
- S100B (S100 calcium binding protein B): EXP from CTD PMID:25451971
- ANKRD11 (ankyrin repeat domain 11): IAGP from ClinVar; IAGP from ClinVar PMID:21782149
- TUBA1A (tubulin alpha 1a): IAGP from ClinVar PMID:25741868
- TRRAP (transformation/transcription domain associated protein): IAGP from ClinVar PMID:25741868
- DRD4 (dopamine receptor D4): EXP from CTD PMID:20731709; IAGP PMID:17572775
- AR (androgen receptor): IAGP PMID:10380986
